# extracellular exosome assembly

Organism: Mus musculus
Source: Gene Ontology annotations
Aspect: biological process
Evidence codes: IEA electronic annotation; ISO sequence orthology

The aggregation, arrangement and bonding together of a set of components to form an extracellular vesicular exosome, a membrane-bounded vesicle that is released into the extracellular region by fusion of the limiting endosomal membrane of a multivesicular body with the plasma membrane. Exosomes are defined by their size, which generally ranges from 30 nm to 100 nm.

Genes annotated directly (1):
- Cd34 (CD34 antigen): involved in, IEA; ISO

Identifier: GO:0071971
Synonyms: extracellular vesicular exosome assembly
Parent terms: is a vesicle organization; is a organelle assembly; part of extracellular exosome biogenesis
